Gene list: Hemangioma
Species: Homo sapiens
Database: Enrichr library GeDiPNet 2023
Set type: genes associated with a disease
Resource: http://gedipnet.bicnirrh.res.in/

Genes (76):
- SUFU (SUFU negative regulator of hedgehog signaling)
- GATA6 (GATA binding protein 6)
- CALR (calreticulin)
- WHCR (Wolf-Hirschhorn syndrome)
- JAK2 (Janus kinase 2)
- GDNF (glial cell derived neurotrophic factor)
- NRAS (NRAS proto-oncogene, GTPase)
- CDON (cell adhesion associated, oncogene regulated)
- GFI1 (growth factor independent 1 transcriptional repressor)
- PTCH1 (patched 1)
- ANTXR1 (ANTXR cell adhesion molecule 1)
- AGGF1 (angiogenic factor with G-patch and FHA domains 1)
- BMPR1A (bone morphogenetic protein receptor type 1A)
- RIT1 (Ras like without CAAX 1)
- RPL5 (ribosomal protein L5)
- SEC23B (SEC23 homolog B, COPII component)
- RET (ret proto-oncogene)
- TCIRG1 (T cell immune regulator 1, ATPase H+ transporting V0 subunit a3)
- GAS1 (growth arrest specific 1)
- TMEM127 (transmembrane protein 127)
- KRAS (KRas proto-oncogene, GTPase)
- PHIP (PHIP subunit of CUL4-Ring ligase complex)
- CTSA (cathepsin A)
- TMEM94 (transmembrane protein 94)
- FGF8 (fibroblast growth factor 8)
- NSD2 (nuclear receptor binding SET domain protein 2)
- KDR (kinase insert domain receptor)
- SIX3 (SIX homeobox 3)
- LETM1 (leucine zipper and EF-hand containing transmembrane protein 1)
- FOXH1 (forkhead box H1)
- NODAL (nodal growth differentiation factor)
- IDH2 (isocitrate dehydrogenase (NADP(+)) 2)
- KDM6B (lysine demethylase 6B)
- TFAP2A (transcription factor AP-2 alpha)
- CYP26C1 (cytochrome P450 family 26 subfamily C member 1)
- CNTNAP1 (contactin associated protein 1)
- FGFRL1 (fibroblast growth factor receptor like 1)
- MAX (MYC associated transcriptional regulator X)
- SRP54 (signal recognition particle 54)
- CTBP1 (C-terminal binding protein 1)
- GNAQ (G protein subunit alpha q)
- ARID1B (AT-rich interaction domain 1B)
- ELANE (elastase, neutrophil expressed)
- CRIPTO (cripto, EGF-CFC family member)
- PKD1 (polycystin 1, transient receptor potential channel interacting)
- GPC6 (glypican 6)
- DPM1 (dolichyl-phosphate mannosyltransferase subunit 1, catalytic)
- GLI2 (GLI family zinc finger 2)
- DLL1 (delta like canonical Notch ligand 1)
- DIPK1A (divergent protein kinase domain 1A)
- MPL (MPL proto-oncogene, thrombopoietin receptor)
- AKT1 (AKT serine/threonine kinase 1)
- DISP1 (dispatched RND transporter family member 1)
- FLT4 (fms related receptor tyrosine kinase 4)
- TET2 (tet methylcytosine dioxygenase 2)
- HRAS (HRas proto-oncogene, GTPase)
- SDHB (succinate dehydrogenase complex iron sulfur subunit B)
- KIF1B (kinesin family member 1B)
- IDH1 (isocitrate dehydrogenase (NADP(+)) 1)
- MTOR (mechanistic target of rapamycin kinase)
- NELFA (negative elongation factor complex member A)
- LEMD3 (LEM domain containing 3)
- CCM2 (CCM2 scaffold protein)
- KAT6A (lysine acetyltransferase 6A)
- FGFR1 (fibroblast growth factor receptor 1)
- VHL (von Hippel-Lindau tumor suppressor)
- PTEN (phosphatase and tensin homolog)
- CPLX1 (complexin 1)
- YAP1 (Yes1 associated transcriptional regulator)
- PIK3CA (phosphatidylinositol-4,5-bisphosphate 3-kinase catalytic subunit alpha)
- KRIT1 (KRIT1 ankyrin repeat containing)
- TGIF1 (TGFB induced factor homeobox 1)
- MYH9 (myosin heavy chain 9)
- SDHD (succinate dehydrogenase complex subunit D)
- SHH (sonic hedgehog signaling molecule)
- ZIC2 (Zic family zinc finger 2)
